Organism: Mus musculus
Source: Alliance of Genome Resources disease annotations
Evidence codes: IEA electronic annotation

Associated genes (1):
- Med16 (mediator complex subunit 16): implicated via orthology, IEA based on MED16 (Hsa)

Disease: Guillouet-Gordon syndrome
A syndrome characterized by intellectual disability, speech delay, and/or motor delay of variable severity associated with variable combinations of craniofacial defects, anomalies of the extremities, and heart defects that has material basis in homozygous or compound heterozygous mutation in the MED16 gene on chromosome 19p13.
Identifier: DOID:0070794
Synonyms: GGNS
Parent terms: is a autosomal recessive disease; is a intellectual disability; is a syndrome; is a Language Development Disorders; is a Motor Disorders
